Organism: Homo sapiens
Source: Rat Genome Database disease ontology annotations
Evidence codes: IAGP association of genotype and phenotype

Genes annotated directly (1):
- SMAD9 (SMAD family member 9): IAGP from ClinVar; IAGP from OMIM; IAGP from ClinVar PMID:16199547; 6 more

Disease: primary pulmonary hypertension 2
Identifier: DOID:9003493
Synonyms: PPH2; Primary Pulmonary Hypertension, 2; SMAD9-RELATED CONDITION
Parent terms: is a primary pulmonary hypertension
